# hsa-miR-3156-5p

Organism: Homo sapiens
Source: Harmonizome dataset TargetScan Predicted Conserved microRNA Targets
Set type: microRNA
Association: target gene-microRNA associations predicted using conserved miRNA seed sequences
Measurement: association by computational motif search

Genes (203):
KCNJ16, CDC123, FUBP1, ST18, SKAP2, RAP1A, DCAF10, XRN1, SYT9, MORF4L2, EFCAB14, TMCC1, PIM1, IL11, MIB1, MINAR1, ATP5MC3, KIF24, TNPO3, GPR137C, RAB27A, USP30, CEMIP2, PDGFRA, SEPHS2,
CCDC141, MFAP5, RPRD1A, AJAP1, AFF4, ZBTB6, MBD2, ERLIN2, MTA2, FKBP5, EIF4EBP2, UBE2H, PLCE1, TMOD1, DMTF1, ELOVL5, ZMYM2, SDC2, CYB5B, RBM24, RTN4, AKAP11, GLG1, PTPN14, RBFOX2,
SRSF1, PSD3, AFF1, SNTB1, ADCY3, FAM193B, LTB4R, GTF3C2, GGCX, LECT2, PTGER3, ARID2, RAB4A, MBNL1, SESTD1, SOX9, SIAH3, MRTFB, RAD1, SFRP4, TBC1D30, PSIP1, SLITRK2, CALML4, PDK3,
ASPH, XKR9, KIAA1217, ARL3, ISL2, RBM12, KCNA1, ARHGAP29, REPS2, RAB7A, HNRNPA2B1, PPP2R3A, BTBD3, PKD2L1, SRGAP1, ADAM28, LIG3, NUDT19, LLPH, SLC26A7, STMN2, PPP1CB, GAPVD1, CLCN5, ZFR,
MTDH, PARP11, CPEB4, SENP3, NRIP3, RTN3, NIP7, LSAMP, FAM117A, NUFIP2, OSBPL3, MEIS2, SPTSSA, SHISA2, TMEM233, PTGDR, EXD2, TRABD2B, TBC1D15, DUSP7, ZNF594, CRACD, RC3H1, MATR3, DZIP3,
GCNT2, TGFBR1, AGFG1, PDE1B, UGGT1, ELAVL2, SNCB, TOP1, CDK13, ARK2N, E2F3, PATJ, MEF2C, ARFIP2, ENTPD7, GNAL, XIAP, TTBK2, UNC5C, RORA, UBXN4, TRIM25, TCF4, PHF14, KPNA4,
GK, MAU2, DTNA, TMEM178B, WDR26, ZNF146, ZNF292, PRR12, ZMYND11, ASB4, HIF3A, BRD3, IKZF2, TBL1X, DACH1, BRWD3, TLK2, WNK3, ARHGDIB, SNRK, PHIP, TRPS1, FZD4, GDA, ZNF516,
TRAF3, CREBRF, MAP3K13, ANTXR2, WNT5A, PAG1, GABRB3, LGALS8, TOR1AIP2, DNAAF9, MDM4, SEPTIN11, DRP2, ONECUT2, SERBP1, SCAI, MACC1, PPM1H, HMG20A, GPCPD1, TNRC6B, NUDT4, SH3TC2, PPP1R9A, NALF2,
SP1, RAB3B, SECISBP2L

Link: http://www.targetscan.org/cgi-bin/targetscan/vert_70/targetscan.cgi?mirg=hsa-miR-3156-5p
